Organism: Homo sapiens
Source: Harmonizome dataset DisGeNET Gene-Phenotype Associations
Set type: phenotype
Association: gene-phenotype associations curated from genetic association studies
Measurement: genetic association by data aggregation from genome-wide association and other genetic association studies

Genes (24):
- KCNQ1 (potassium voltage-gated channel subfamily Q member 1)
- G6PC1 (glucose-6-phosphatase catalytic subunit 1)
- CILK1 (ciliogenesis associated kinase 1)
- PKD1 (polycystin 1, transient receptor potential channel interacting)
- FANCB (FA complementation group B)
- PALB2 (partner and localizer of BRCA2)
- GPC4 (glypican 4)
- ANKS6 (ankyrin repeat and sterile alpha motif domain containing 6)
- CPT2 (carnitine palmitoyltransferase 2)
- SAA1 (serum amyloid A1)
- PIK3CA (phosphatidylinositol-4,5-bisphosphate 3-kinase catalytic subunit alpha)
- SLC37A4 (solute carrier family 37 member 4)
- SLC29A3 (solute carrier family 29 member 3)
- FAH (fumarylacetoacetate hydrolase)
- IGF2 (insulin like growth factor 2)
- CDKN1C (cyclin dependent kinase inhibitor 1C)
- ZIC3 (Zic family zinc finger 3)
- GPC3 (glypican 3)
- BMPER (BMP binding endothelial regulator)
- INVS (inversin)
- NEK8 (NIMA related kinase 8)
- PKHD1 (PKHD1 ciliary IPT domain containing fibrocystin/polyductin)
- DYNC2H1 (dynein cytoplasmic 2 heavy chain 1)
- NPHP3 (nephrocystin 3)

Gene list: Enlarged Kidney
larger than average size of the kidney (Mammalian Phenotype Ontology, MP_0003068)
Link: https://www.disgenet.org/browser/0/1/0/C0542518
